Organism: Xenopus tropicalis
Source: Gene Ontology annotations
Aspect: biological process
Evidence codes: IBA biological aspect of ancestor; IDA direct assay; ISS sequence or structural similarity

Genes annotated directly (3):
- atp8b1 (ATPase phospholipid transporting 8B1): acts upstream of or within, ISS
- insc (INSC, spindle orientation adaptor protein): involved in, IBA
- shroom2 (shroom family member 2): acts upstream of or within, IDA PMID:16987870

GO term: apical protein localization
Any process in which a protein is transported to, or maintained in, apical regions of the cell.
Identifier: GO:0045176
Synonyms: apical protein localisation; establishment and maintenance of apical protein localization; establishment and maintenance of protein localization in apical part of cell
Parent terms: is a intracellular protein localization
